Organism: Homo sapiens
Source: Harmonizome dataset GWASdb SNP-Disease Associations
Set type: disease
Association: gene-disease associations by manual GWAS curation
Measurement: genetic association by data aggregation from genome-wide association and other genetic association studies

Genes (73):
- HLA-DPA1 (major histocompatibility complex, class II, DP alpha 1)
- HLA-DPB1 (major histocompatibility complex, class II, DP beta 1)
- HLA-DQB2 (major histocompatibility complex, class II, DQ beta 2)
- GGT1 (gamma-glutamyltransferase 1)
- SH2B3 (SH2B adaptor protein 3)
- TCF19 (transcription factor 19)
- KIF1B (kinesin family member 1B)
- BTNL2 (butyrophilin like 2)
- C2 (complement C2)
- LY6G5B (lymphocyte antigen 6 family member G5B)
- BAG6 (BAG cochaperone 6)
- PRRC2A (proline rich coiled-coil 2A)
- NELFE (negative elongation factor complex member E)
- GPANK1 (G-patch domain and ankyrin repeats 1)
- LY6G6F (lymphocyte antigen 6 family member G6F)
- LY6G6C (lymphocyte antigen 6 family member G6C)
- AGPAT1 (1-acylglycerol-3-phosphate O-acyltransferase 1)
- RNF5 (ring finger protein 5)
- EHMT2 (euchromatic histone lysine methyltransferase 2)
- PNPLA3 (patatin like domain 3, 1-acylglycerol-3-phosphate O-acyltransferase)
- UBE2L3 (ubiquitin conjugating enzyme E2 L3)
- GP1BA (glycoprotein Ib platelet subunit alpha)
- TNXB (tenascin XB)
- SLC44A4 (solute carrier family 44 member 4)
- THPO (thrombopoietin)
- TSBP1 (testis expressed basic protein 1)
- NOTCH4 (notch receptor 4)
- HLA-DQA2 (major histocompatibility complex, class II, DQ alpha 2)
- TAP2 (transporter 2, ATP binding cassette subfamily B member)
- HLA-DQB1 (major histocompatibility complex, class II, DQ beta 1)
- HLA-DPB2 (major histocompatibility complex, class II, DP beta 2 (pseudogene))
- HLA-C (major histocompatibility complex, class I, C)
- GCKR (glucokinase regulator)
- ALDH2 (aldehyde dehydrogenase 2 family member)
- BRAP (BRCA1 associated protein)
- MICA (MHC class I polypeptide-related sequence A)
- MIR3135B (microRNA 3135b)
- STK26 (serine/threonine kinase 26)
- CCHCR1 (coiled-coil alpha-helical rod protein 1)
- GRIN2A (glutamate ionotropic receptor NMDA type subunit 2A)
- DDR1 (discoidin domain receptor tyrosine kinase 1)
- HSD17B8 (hydroxysteroid 17-beta dehydrogenase 8)
- HLA-DRA (major histocompatibility complex, class II, DR alpha)
- SFTA2 (surfactant associated 2)
- GTF2H4 (general transcription factor IIH subunit 4)
- GPSM3 (G protein signaling modulator 3)
- ITPR3 (inositol 1,4,5-trisphosphate receptor type 3)
- RING1 (ring finger protein 1)
- FRMD7 (FERM domain containing 7)
- GABRG3 (gamma-aminobutyric acid type A receptor subunit gamma3)
- ERG (ETS transcription factor ERG)
- RBFOX1 (RNA binding fox-1 homolog 1)
- YDJC (YdjC chitooligosaccharide deacetylase homolog)
- SCTR (secretin receptor)
- ACOT9 (acyl-CoA thioesterase 9)
- LOC643542
- EFHC2 (EF-hand domain containing 2)
- EXOC1 (exocyst complex component 1)
- ATP2C2 (ATPase secretory pathway Ca2+ transporting 2)
- DLGAP1 (DLG associated protein 1)
- PBX2 (PBX homeobox 2)
- COL4A1 (collagen type IV alpha 1 chain)
- HSF2 (heat shock transcription factor 2)
- SKIC2 (SKI2 subunit of superkiller complex)
- DMD (dystrophin)
- KLF5 (KLF transcription factor 5)
- CDH13 (cadherin 13)
- ABTB2 (ankyrin repeat and BTB domain containing 2)
- ARHGAP15 (Rho GTPase activating protein 15)
- NUP205 (nucleoporin 205)
- FHIT (fragile histidine triad diadenosine triphosphatase)
- PYGL (glycogen phosphorylase L)
- NALF1 (NALCN channel auxiliary factor 1)

Gene set: hepatitis b
A viral infectious disease that results_in inflammation located_in liver, has_material_basis_in Hepatitis B virus, which is transmitted_by sexual contact, transmitted_by blood transfusions, and transmitted_by fomites like needles or syringes. The infection has_symptom fever, has_symptom fatigue, has_symptom loss of appetite, has_symptom nausea, has_symptom vomiting, has_symptom abdominal pain, has_symptom clay-colored bowel movements, has_symptom joint pain, and has_symptom jaundice. (Human Disease Ontology, DOID_2043)
Link: http://jjwanglab.org/gwasdb/gwasdb2/gwasdb2/go_trait/DOID:2043
